protein activity: decreased (inorganic phosphate)
Saccharomyces cerevisiae S288C, Saccharomyces Genome Database phenotype annotations

Parent terms: is a protein activity: decreased

Genes whose perturbation gives this phenotype (4):
- PHO2 (Pho2p): reduction of function, classical genetics, low-pI medium, activity decreased in the presence of derepressed (low-Pi) conditions; strains contain the pho3-1 mu PMID:3915785; reduction of function, classical genetics, low-pI medium, activity decreased in the presence of derepressed (low-Pi) conditions PMID:4570606
- PHO5 (acid phosphatase PHO5): reduction of function, classical genetics, low-pI medium, activity decreased in the presence of derepressed (low-Pi) conditions; strains contain the pho3-1 mu PMID:3915785; reduction of function, classical genetics, low-pI medium, activity decreased in the presence of derepressed (low-Pi) conditions PMID:4570606
- PHO4 (phosphate-sensing transcription factor PHO4): reduction of function, classical genetics, low-pI medium, activity decreased in the presence of derepressed (low-Pi) conditions; strains contain the pho3-1 mu PMID:3915785; reduction of function, classical genetics, low-pI medium, activity decreased in the presence of derepressed (low-Pi) conditions PMID:4570606
- PHO81 (Pho81p): reduction of function, classical genetics, low-pI medium, activity decreased in the presence of derepressed (low-Pi) conditions; strains contain the pho3-1 mu PMID:3915785; reduction of function, classical genetics, low-pI medium, activity decreased in the presence of derepressed (low-Pi) conditions PMID:4570606
